microRNA set: lens fiber cell development
Species: Homo sapiens
Database: miEAA, miRPathDB GO Biological process mature

microRNAs (4):
- hsa-miR-200c-3p
- hsa-miR-206
- hsa-miR-200b-3p
- hsa-miR-429
